Factor: br (broad)
Species: Drosophila melanogaster
Database: GTRD 18.06
Method: at least one ChIP-seq meta-cluster of the factor in the promoter, -1000 to +100 bp from the transcription start site

Bound genes (4):
- CG6191 (uncharacterized protein)
- CG45088 (uncharacterized protein)
- ND-B14 (NADH dehydrogenase (ubiquinone) B14 subunit)
- CG18404 (uncharacterized protein)
